Disease: Neurodevelopmental Disorder with Microcephaly, Cerebral Atrophy, and Visual Impairment
Species: Homo sapiens
Database: Rat Genome Database disease ontology annotations
Description: An autosomal recessive disorder characterized by global developmental delay, impaired intellectual development, facial dysmorphism, and microcephaly. Caused by compound heterozygous mutation in the DOHH gene on chromosome 19p13.
Identifier: DOID:9004467
Synonyms: DOHH-related condition; DOHH-related neurodevelopmental disorder; NEDMVIC
Parent terms: is a microcephaly; is a Vision Disorders; is a Facies; is a Neurodevelopmental Disorders; is a primary cerebellar degeneration
Evidence codes: IAGP association of genotype and phenotype

Genes annotated directly (1):
- DOHH (deoxyhypusine hydroxylase): IAGP from ClinVar; IAGP from OMIM; IAGP from ClinVar PMID:25741868
